Organism: Canis lupus familiaris
Source: Gene Ontology annotations
Aspect: molecular function
Evidence codes: IBA biological aspect of ancestor; IEA electronic annotation

Genes annotated directly (1):
- GMDS: enables, IEA; IBA

GO term: GDP-mannose 4,6-dehydratase activity
Catalysis of the reaction: GDP-alpha-D-mannose = GDP-4-dehydro-6-deoxy-alpha-D-mannose + H2O.
Identifier: GO:0008446
Parent terms: is a hydro-lyase activity
